dexetimide
Mus musculus, DrugCentral

Targets (5):
- Chrm1 (cholinergic receptor, muscarinic 1, CNS): pIC50 8.48; gpcr
- Chrm2 (cholinergic receptor, muscarinic 2, cardiac): pIC50 8.48; gpcr
- Chrm3 (cholinergic receptor, muscarinic 3, cardiac): pIC50 8.48; gpcr
- Chrm4 (cholinergic receptor, muscarinic 4): pIC50 8.48; gpcr
- Chrm5 (cholinergic receptor, muscarinic 5): pIC50 8.48; gpcr
